# hair cell differentiation

Organism: Homo sapiens
Source: Gene Ontology annotations
Aspect: biological process
Evidence codes: IBA biological aspect of ancestor; IC inferred by curator; IEA electronic annotation; IMP mutant phenotype; ISS sequence or structural similarity; TAS traceable author statement

The process in which a relatively unspecialized cell acquires specialized features of a hair cell.

Genes annotated directly (9):
- ERCC2 (ERCC excision repair 2, TFIIH core complex helicase subunit): involved in, IMP PMID:11335038
- SPINK5 (serine peptidase inhibitor Kazal type 5): involved in, TAS PMID:12915442
- ERCC3 (ERCC excision repair 3, TFIIH core complex helicase subunit): involved in, IMP PMID:11335038; IBA
- DLX3 (distal-less homeobox 3): involved in, IEA
- PITX2 (paired like homeodomain 2): involved in, IC PMID:19251162
- HES1 (hes family bHLH transcription factor 1): involved in, IEA
- CTNNB1 (catenin beta 1): involved in, TAS PMID:19251162
- RHBDF2 (rhomboid 5 homolog 2): involved in, IEA
- USH2A (usherin): involved in, ISS; IEA

Further genes annotated to more specific terms (20):
ANKRD24, CLRN2, GRXCR1, JAG2, KCNQ1, LRTOMT, MYO3B, MYO6, PAFAH1B1, PDZD7, PLS1, REST, SLC44A4, SLC4A7, SOD1, STRC, TMEM132E, TPRN, USH1C, WHRN

Identifier: GO:0035315
Parent terms: is a epidermal cell differentiation; is a neuron differentiation
Child terms with annotated genes: inner ear auditory receptor cell differentiation (17); neuromast hair cell differentiation (2); vestibular receptor cell differentiation (2)
